# POU6F1 (POU class 6 homeobox 1)

Organism: Homo sapiens
Source: ChEA3 tissue library, hematopoietic
Content: genes co-expressed with the factor in samples of this tissue

Co-expressed genes (300):
RP11-153M3.1, RP11-231E6.3, GNB5, H3C6, AP000445.1, RFX2, RP11-356O22.4, TMPRSS6, RP11-613H2.1, N4BP2L2, MRPS21P7, CAMK2N2, EYS, COPA, MRPS21P8, PPP1R14BP2, AC010904.1, MAPDA, CYCSP38, RP3-453I5.2, RP11-448N11.3, PSMA6P3, MTND4LP11, AC063979.1, MTATP6P21,
RP6-127F18.2, RPL26P20, SIGLEC30P, AC084121.14, RP11-76N22.1, RP11-323C15.1, OR5D15P, RP1-223D17.1, AC002553.4, OR4T1P, WNT7A, RP11-496I2.7, AC099799.1, MAPT, HAP1, DNAJC19P8, HAMP, RP11-232D9.2, RP11-31A23.1, CRB3P1, SSTR2, RP11-475I24.7, BASP1P1, RP13-13A3.1, AC004062.2,
MOGAT3, PDE4C, AC108032.1, NPFFR1, OR2A5, TCF23, OR8J1, RP11-496H1.1, TRAPPC13P1, RP11-231I13.2, GLB1L3, COX5BP3, POPDC1, RP13-266I11.1, MAS1, TACC2, OR10T2, YWHAQP5, SLC29A4, CAPNS1P1, SCN3B, HRH4, SLC28A2, SLC35G2, C20orf173,
ATG3P1, SPRED3, HSD11B1L, RP11-94P11.3, PCDHA10, P2RY10BP, ADAM29, PLPP2, DRAXIN, GTF2IP7, ATP6V0D2, IGHV3-29, AC109344.1, MYO15A, FUT2, ITIH5, OR5W2, APBA3, FTLP6, AS3MT, LSM3P4, RP1-34L19.1, PRELP, IGHV3-57, ELF3,
SNX18P24, CH17-262O2.1, SLC1A6, AE000660.4, CTC-329H14.1, AL354828.1, ZNF843, SERPINA10, APOC1P1, ADAMTS4, SNTN, GTF2IRD1, CA6, FITM2, NBPF13P, KLK11, RP11-44F14.1, ZNF774, IGHV3-32, PDE4DIPP1, SAMD5, SH2D3A, ZNF493, SEC14L6, ART3,
ZNF383, ODAPH, PGK2, FBLIM1, PIGR, CYP2B7P, DENND2C, MYH7B, ZFR2, CYP4F8, TSPAN10, AC016712.1, RP11-166N6.1, KSR2, GGT6, RP11-617J18.1, RERG, IZUMO2, LINC03042, CHST6, ATP6AP1L, DENND2A, LGI1, KCTD19, CHCHD2P9,
ASB18, TSLIG3C, ZNF793, TRIM61, ZNF483, DACT3, P2RX5-TAX1BP3, SLC7A14, CA5A, RP11-286N22.8, LONP2, HMCN2, MOBP, FFAR4, CTRC, CCDC27, AC068042.1, OR2T11, RP11-586D19.1, PRSS27, ONECUT3, RIMS2, RP11-223J6.1, PSPN, IYD,
AP4S1, DNAJC22, ZBTB8B, BEND2, GHR, RNF207, CTC-543D15.1, CTD-2571E19.3, CENPK, MIR9-1HG, PPP1R13L, TYRO3, TMEM130, CHDH, OR5AM1P, LYRM7, TLCD2, SCRG1, SLC19A4P, KB-1410C5.4, LARGE2, HMGB1P8, FER1L4, FOXI3, ZNF573,
FRMPD1, RP11-52B19.10, CCDC38, RP11-492D6.3, TM4SF20, AC079150.2, RP11-108O10.8, RP11-363E6.1, PRPS1L1, ZNF674, DNAJC5B, AC073065.3, MYEF2, AKR1B10, BMPR1A, CHRNB4, MAEL, DNAL1, RSPH10B2, CYP1A2, FBXO27, TNNI1, FGFR2, LGSN, SEMA4F,
PLA2G4C, MEIOC, ANKS4B, FBXL8, SLC52A1, SYNPO2L, NPM1P33, RPS23P10, EIF3EP2, RSPH10B, PDP2, CCDC40, IQANK1, TTC16, TMEM220, SCIN, CSTPP1, ZNF969P, CPT1C, TRPM4, CEP126, ANXA9, NR1I3, PCDHB1, KIR3DX1,
RPLP0P2, CYP3A43, HSD17B13, SFXN2, FBXO48, ZNF382, AC008132.13, SPATA17, ZNF19, DISP2, TFAP4, ZNG1F, NPHS1, A1BG, CNN1, SLC36A2, RP11-382D8.5, RFTN2, CDH18, ARHGEF4, CCDC8, GEMIN8, TTLL9, C2orf92, KRT15,
RP11-730A19.5, AL360294.1, RP11-455G16.1, MPPED2, STMND1, FAM3A, TINCR, RP13-198D9.4, PROSER3, EML1, RP5-961K14.2, KPNA1, SLC47A1, ADCK1, PCDHA9, RP11-762H8.2, HMGN2P13, SLC25A16, RAB39A, BCAN, KCTD6, GSG1, DTNA, POU5F2, STRA6
